Organism: Canis lupus familiaris
Source: Gene Ontology annotations
Aspect: biological process
Evidence codes: IEA electronic annotation

Genes annotated directly (1):
- MDGA1 (MAM domain containing glycosylphosphatidylinositol anchor 1): involved in, IEA

GO term: regulation of synaptic membrane adhesion
Any process that modulates the frequency, rate or extent of adhesion between pre- and post-synaptic membranes.
Identifier: GO:0099179
Synonyms: regulation of synapse adhesion between pre- and post-synapse
Parent terms: is a regulation of cell-cell adhesion; is a regulation of synapse organization
Regulates: regulates synaptic membrane adhesion
